Curated Gene Ontology annotations of one organism
Evidence codes: IDA direct assay

symbiont-mediated suppression of host CRISPR-cas system (biological process, GO:0098672)
- D1024_029 (Acr-like protein): involved in, IDA PMID:30046034

Organism: Streptococcus phage D1024
